spermatogenic failure 12
Rattus norvegicus, Rat Genome Database disease ontology annotations

A spermatogenic failure that is characterized by autosomal dominant inheritance of azoospermia or severe oligoasthenoteratozoospermia and in some cases a Sertolic cell-only phenotype that has material basis in heterozygous mutation in the NANOS1 gene on chromosome 10q26.

Identifier: DOID:0070171
Synonyms: NANOS1-RELATED DISORDER; SPGF12
Parent terms: is a autosomal dominant disease; is a spermatogenic failure
Evidence codes: ISO sequence orthology

Genes annotated directly (1):
- Nanos1 (nanos C2HC-type zinc finger 1): ISO from OMIM; ISO from ClinVar PMID:25741868
